Organism: Mus musculus
Source: CellMarker 2.0
Tissue: Kidney
Condition: normal

Marker genes (11):
- Haao (3-hydroxyanthranilate 3,4-dioxygenase): experiment (PMID 30826016)
- Hgd (homogentisate 1, 2-dioxygenase): experiment (PMID 30826016)
- Hsd11b1 (hydroxysteroid 11-beta dehydrogenase 1): experiment (PMID 30826016)
- Kap (kidney androgen regulated protein): experiment (PMID 30826016)
- Osgin1 (oxidative stress induced growth inhibitor 1): experiment (PMID 30826016)
- Ppic (peptidylprolyl isomerase C): experiment (PMID 30826016)
- Serpinf2 (serine (or cysteine) peptidase inhibitor, clade F, member 2): experiment (PMID 30826016)
- Slc17a3 (solute carrier family 17 (sodium phosphate), member 3): experiment (PMID 30826016)
- Slc5a1 (solute carrier family 5 (sodium/glucose cotransporter), member 1): experiment (PMID 30826016)
- Slc7a13 (solute carrier family 7, (cationic amino acid transporter, y+ system) member 13): experiment (PMID 30826016)
- Slco1a6 (solute carrier organic anion transporter family, member 1a6): experiment (PMID 30826016)

Cell type: S2 proximal cell, Kidney
Papers: Representation and relative abundance of cell-type selective markers in whole-kidney RNA-Seq data. Kidney international 2019 (PMID 30826016)
